ZNF420 (zinc finger protein 420)
Homo sapiens, ChEA3 tissue library, muscle

Content: genes co-expressed with the factor in samples of this tissue

Co-expressed genes (300):
HELQ, CRBN, ZNF879, GIN1, NUDT12, PDIK1L, ZNF181, ZNF566, ZNF569, MNAT1, ZNF790, CEP70, LYPLAL1, ELP3, DCUN1D1, FBXL5, KLHDC1, ZNF658, MYNN, MORC3, PEX2, KRR1, DNAJC24, ZNF227, TTC33,
ZNF25, TRMT13, KLHL28, OMA1, CBR4, TTC21B, RNF13, SPAST, ZFP2, STX17, USO1, ORC3, CUL5, TDRD3, HFM1, THAP9, TEFM, MRPS22, UFSP2, ZNF565, RMP64, DUSP19, SEPSECS, TXNL1, KRIT1,
PEX1, OXR1, ZNF2, HCFC2, MTM1, PCMTD1, RSBN1, METTL15, NT5C3A, ALKBH8, WBP4, ZNF235, STRN3, SWT1, MRPL19, APPL1, COPS2, UBE3A, KLHL8, PPM1A, ZFP3, ZBED8L, ZNF14, SYNJ2BP, ZNF510,
ZFP30, CAPZA2, EXOC6, FAM204A, FOXN2, METTL25, TRIM13, NEDD1, PRKG1, PTPN4, ZNF438, TRAPPC8, TSLIG2, PARG, TMEM38B, ZCCHC4, ABCB7, DNAJA2, LTN1, CHURC1, STYX, OSGEPL1, CBLL1, PGGT1B, ZNF586,
ENPP4, CWF19L2, UPF2, TRMT1L, ZBTB44, TOGARAM1, IBTK, ZNF615, GPBP1, RHOT1, SNX13, ZNF33A, HBS1L, DNAJC27, CDKAL1, MIA2, CEBPZ, TUBD1, SP4, RABL3, NR1D2, RCHY1, CSDE1, NAA30, RBM48,
SOS2, RBKS, ZNF680, TCAIM, ZNF17, RAD17, IDE, ZNF253, FASTKD2, FAM13C, GALK2, TRAPPC11, ZNF197, MACO1, DPP8, ZCWPW2, ZNF252P, ZNF143, ZSCAN31, CCDC7, FYTTD1, REV1, APIP, FGFR1OP2, COG2,
ZNF491, PYGO1, VPS8, ZFP62, FAM185A, ARL14EP, CRNKL1, MTERF1, MTRF1, SIX4, ZFX, MIER3, FSD1L, ZRANB1, RETREG1, NAA50, ANO5, ELP4, FBXO3, KLHL27, ZNF573, USP47, TATDN3, GPBP1L1, CFL2,
C14orf39, CCDC126, PLEKHF2, THAP5, TLK2, KAT2B, NARS2, MIGA1, TRAPPC13, MRPS30, BKGD, TSNAX, ZNF658B, MED7, PRIMPOL, MLH3, SSPN, SENP2, ZBTB6, ARMC8, XPA, CDC40, FBXL4, NUDT13, RBL1,
MRPL50, ZDHHC2, MTREX, CCDC43, FBXO45, MRPL35, ANGPTL1, ZNF721, PEX13, ABRAXAS2, PPP6C, PPP2R3A, ATE1, MTIF3, TPP2, ETFBKMT, SIM1, CEP63, MRPS10, NUP88, MMAA, VEZT, USP25, FBXW7, RPS6KB1,
RMND5A, KANSL1L, ARK2N, DBT, ZNF770, SLC25A46, ATG4A, CCSER2, NUDT3, FHL1, USP15, KIAA0408, CWC15, EYA4, IPO11, FAABTP, MBNL2, PRKAA2, PKIA, TBCE, AGTPBP1, CACNA2D1, TM4SF18, ANKAR, PRKRA,
KLHL41, FGGY, CEP20, RBM41, TOMM70, PPP1CB, TMEM170B, RPP30, LMBRD2, PCM1, UBR2, GTPBP8, EIF1AY, AC018755.18, CNOT4, CNST, TBX15, MPP7, CCDC91, AKAP19, UFL1, ZNF564, PPP1R3A, PWWP3B, ZNF248,
UTP11, ZNF433, URI1, ZC3H12C, TRIM23, SPPL2A, COPS4, CEP85L, CDC37L1, DENND1B, AP5M1, C2orf69, ZNF277, ZNF41, RB1CC1, SPATA7, NKIRAS1, WDR70, ZBTB11, ZYG11B, NCOA4, PPP3CC, LYRM2, CADM2, KCNJ2
